Cytokine receptor unspecific (CRF)
Therapeutic Target Database, clinical trial target



Drugs by highest clinical status
Phase 2: AD-452 (modulator); IRX-2 (modulator)
Discontinued in Phase 2: JTE-607 (inhibitor)
Discontinued in Phase 1: VP-025 (modulator)
Terminated: VG-106 (modulator)
